Set: homer2
Organism: Homo sapiens
Source: Harmonizome dataset GeneRIF Biological Term Annotations
Set type: biological term
Association: gene-biological term associations from literature-supported statements describing functions of genes
Measurement: association by literature curation
homer scaffolding protein 2. This gene encodes a member of the homer family of dendritic proteins. Members of this family regulate group 1 metabotrophic glutamate receptor function. The encoded protein is a postsynaptic density scaffolding protein. Alternative splicing results in multiple transcript variants. Two related pseudogenes have been identified on chromosome 14. [provided by RefSeq, Jun 2011] (NCBI Entrez Gene Database, 9455)

Genes (5):
- HOMER1 (homer scaffold protein 1)
- HOMER2 (homer scaffold protein 2)
- HOMER3 (homer scaffold protein 3)
- NFATC2 (nuclear factor of activated T cells 2)
- UBXN1 (UBX domain protein 1)
